polycythemia
Homo sapiens, DISEASES (Jensen lab), knowledge channel; confidence from 1 to 5

A bone marrow disease characterized by an increased number of red blood cells in the bloodstream resulting in thicker blood and reduced blood flow.

Identifier: DOID:8432
Synonyms: erythrocythemia; erythrocytoses; Erythrocytosis; polycythemias
Parent terms: is a bone marrow disease; is a hematopoietic system disease
Child terms with annotated genes: primary polycythemia (8)

Genes annotated directly (2):
- BPGM (bisphosphoglycerate mutase): confidence 4, UniProtKB-KW
- EPO (erythropoietin): confidence 4, UniProtKB-KW

Genes annotated directly: confidence 5, MedlinePlus | confidence 4, UniProtKB-KW (4):
VHL EPAS1 EGLN1 EPOR

Further genes annotated to more specific terms (2):
JAK2, TET2
